# positive regulation of establishment or maintenance of bipolar cell polarity regulating cell shape

Organism: Nakaseomyces glabratus CBS 138
Source: Gene Ontology annotations
Aspect: biological process
Evidence codes: IEA electronic annotation

Any process that activates or increases the frequency, rate or extent of establishment or maintenance of bipolar cell polarity regulating cell shape.

Genes annotated directly (3):
- CBK1 (serine/threonine protein kinase CBK1): acts upstream of or within, IEA
- CAGL0M10153g: acts upstream of or within, IEA
- CKA2 (casein kinase 2 catalytic subunit CKA2): acts upstream of or within, IEA

Identifier: GO:2000247
Parent terms: is a regulation of establishment or maintenance of bipolar cell polarity regulating cell shape; is a positive regulation of establishment or maintenance of cell polarity regulating cell shape
Regulates: positively regulates establishment or maintenance of bipolar cell polarity regulating cell shape
